Organism: Mus musculus
Source: Mouse Genome Informatics, Mammalian Phenotype annotations of single-gene genotypes

Genes whose perturbation gives this phenotype (57):
- Lmx1b (LIM homeobox transcription factor 1 beta): Lmx1b<tm1Rjo>/Lmx1b<tm1Rjo> PMID:21752929
- Phox2a (paired-like homeobox 2a): Phox2a<tm1.1Sgu>/Phox2a<tm1.1Sgu> PMID:21752929
- Crlf1 (cytokine receptor-like factor 1): Crlf1<tm1Wsa>/Crlf1<tm1Wsa> PMID:14523086
- Cntf (ciliary neurotrophic factor): Cntf<tm1Mpin>/Cntf<tm1Mpin> PMID:8361533
- Gphn (gephyrin): Gphn<tm1Jrs>/Gphn<tm1Jrs> PMID:15689563
- Clp1 (CLP1, cleavage and polyadenylation factor I subunit): Clp1<tm1.1Pngr>/Clp1<tm1.1Pngr> PMID:23474986
- Cntfr (ciliary neurotrophic factor receptor): Cntfr<tm1Gdy>/Cntfr<tm1Gdy> PMID:7585948; Cntfr<tm1.1Lex>/Cntfr<tm1.1Lex> PMID:18588528
- Igf1 (insulin-like growth factor 1): Igf1<tm1Arge>/Igf1<tm1Arge> PMID:15597051
- Lifr (LIF receptor alpha): Lifr<tm1Cgre>/Lifr<tm1Cgre> PMID:7501019
- Lrp8 (low density lipoprotein receptor-related protein 8, apolipoprotein e receptor): Lrp8<tm2.1Her>/Lrp8<tm2.1Her> PMID:17174920
- Sod1 (superoxide dismutase 1, soluble): Sod1<m1H>/Sod1<m1H> PMID:25468678
- Rhot1 (ras homolog family member T1): Rhot1<tm1.2Jmsu>/Rhot1<tm1.2Jmsu> PMID:25136135
- Smn1: Smn1<tm1Msd>/Smn1<tm1Rako> PMID:19497369
- Dync1h1 (dynein cytoplasmic 1 heavy chain 1): Dync1h1<Cra1>/Dync1h1<+> PMID:12730604; Dync1h1<Loa>/Dync1h1<+> PMID:12730604
- Gbx1 (gastrulation brain homeobox 1): Gbx1<tm1.1Stwt>/Gbx1<tm1.1Stwt> PMID:23418536
- Cp (ceruloplasmin): Cp<tm1Samd>/Cp<tm1Samd> PMID:19036966
- Lbx1 (ladybird homeobox 1): Lbx1<em1Mwil>/Lbx1<em1Mwil> PMID:34906895
- Epg5 (ectopic P-granules 5 autophagy tethering factor): Epg5<tm1Ygz>/Epg5<tm1Ygz> PMID:23479740
- Nefm (neurofilament, medium polypeptide): Nefm<tm1Jpj>/Nefm<tm1Jpj> PMID:10461886
- Rnf220 (ring finger protein 220): Rnf220<em1Chek>/Rnf220<em1Chek> PMID:30177510
- Olig2 (oligodendrocyte transcription factor 2): Olig2<tm1Rth>/Olig2<tm1Rth> PMID:11955448; Olig2<tm1(cre/Esr1*)Htak>/Olig2<tm1(cre/Esr1*)Htak> PMID:12121626; Olig2<tm1(cre/Esr1*)Htak>/Olig2<tm1(cre/Esr1*)Htak> PMID:22318233
- Hhat (hedgehog acyltransferase): Hhat<tm1Ptch>/Hhat<tm1Ptch> PMID:15075292; Hhat<tm2Ptch>/Hhat<tm2Ptch> PMID:15075292
- Rnd3 (Rho family GTPase 3): Rnd3<Gt(OST364657)Lex>/Rnd3<Gt(OST364657)Lex> PMID:21552537
- Kif21a (kinesin family member 21A): Kif21a<tm1.1Ece>/Kif21a<tm1.1Ece> PMID:24656932
- Afg3l2 (AFG3-like AAA ATPase 2): Afg3l2<par>/Afg3l2<par> PMID:8642395
- Gdnf (glial cell line derived neurotrophic factor): Gdnf<tm1Bbd>/Gdnf<tm1Bbd> PMID:8657306; Gdnf<tm2Bbd>/Gdnf<tm2Bbd> PMID:8657306; Gdnf<tm1Rosl>/Gdnf<tm1Rosl> PMID:18305247
- Etv4 (ets variant 4): Etv4<tm1Arbr>/Etv4<tm1Arbr> PMID:12372283
- Kif5c (kinesin family member 5C): Kif5c<tm1Noh>/Kif5c<tm1Noh> PMID:10964943
- Tardbp (TAR DNA binding protein): Tardbp<Rgsc2223>/Tardbp<Rgsc2223> PMID:29764981
- Scyl1 (SCY1-like 1 (S. cerevisiae)): Scyl1<tm1.1Spel>/Scyl1<tm1.1Spel> PMID:23175812; Scyl1<tm1.1Spel>/Scyl1<tm1.1Spel> PMID:29437892
- Ngfr (nerve growth factor receptor (TNFR superfamily, member 16)): Ngfr<tm1Jae>/Ngfr<tm1Jae> PMID:11745667
- Ntrk2 (neurotrophic tyrosine kinase, receptor, type 2): Ntrk2<tm1Bbd>/Ntrk2<tm1Bbd> PMID:8402890
- Lepr (leptin receptor): Lepr<db>/Lepr<db> PMID:6991317
- Vit (vitrin): Vit<tm1Koth>/Vit<tm1Koth> PMID:25331329
- Zfp106 (zinc finger protein 106): Zfp106<em1Blk>/Zfp106<em1Blk> PMID:28072389; Zfp106<tm1b(KOMP)Wtsi>/Zfp106<tm1b(KOMP)Wtsi> PMID:28072389
- Clcf1 (cardiotrophin-like cytokine factor 1): Clcf1<tm1Zou>/Clcf1<tm1Zou> PMID:19098279
- Fus (fused in sarcoma): Fus<tm1.1Emcf>/Fus<+> PMID:29053787
- Gas7 (growth arrest specific 7): Gas7<tm1Slch>/Gas7<tm1Slch> PMID:22662195
- Kidins220 (kinase D-interacting substrate 220): Kidins220<tm1.2Fces>/Kidins220<tm1.2Fces> PMID:22048155
- Gdf15 (growth differentiation factor 15): Gdf15<tm1Kuns>/Gdf15<tm1Kuns> PMID:19864576
- Hoxc10 (homeobox C10): Hoxc10<tm1Emca>/Hoxc10<tm1Emca> PMID:19623272
- Gfra1 (glial cell line derived neurotrophic factor family receptor alpha 1): Gfra1<tm1Rosl>/Gfra1<tm1Rosl> PMID:12372284; Gfra1<tm3Jmi>/Gfra1<tm3Jmi> PMID:18305247
- Zc4h2 (zinc finger, C4H2 domain containing): Zc4h2<em1.1Yqd>/Y PMID:31336385; Zc4h2<em1.1Yqd>/Zc4h2<em1.1Yqd> PMID:31336385
- Shh (sonic hedgehog signaling molecule): Shh<tm1Chg>/Shh<tm1Chg> PMID:11748151; Shh<tm1Ptch>/Shh<tm1Ptch> PMID:15075292
- Lif (leukemia inhibitory factor): Lif<tm1Stw>/Lif<tm1Stw> PMID:15597051
- Neurog2 (neurogenin 2): Neurog2<tm1.1Meg>/Neurog2<tm1.1Meg> PMID:18400164
- Ret (ret proto-oncogene): Ret<tm2.1Heno>/Ret<tm2.1Heno> PMID:18305247; Ret<tm1Heno>/Ret<tm1Heno> PMID:18305247; Ret<tm12(RET)Jmi>/Ret<tm12(RET)Jmi> PMID:18305247; 1 more
- Col25a1 (collagen, type XXV, alpha 1): Col25a1<tm1.1Tiwa>/Col25a1<tm1.1Tiwa> PMID:24453327
- Nrg1 (neuregulin 1): Nrg1<tm1Lwr>/Nrg1<tm1Lwr> PMID:10707974
- Kiss1r (KISS1 receptor): Kiss1r<Gt1Stei>/Kiss1r<Gt1Stei> PMID:17699664
- Nkx6-1 (NK6 homeobox 1): Nkx6-1<tm1Jlr>/Nkx6-1<tm1Jlr> PMID:10970877
- Nmnat2 (nicotinamide nucleotide adenylyltransferase 2): Nmnat2<Tn(sb-Tyr)2172.P9KK4BOve>/Nmnat2<Tn(sb-Tyr)2172.P9KK4BOve> PMID:23082226
- Egr3 (early growth response 3): Egr3<tm1Jmi>/Egr3<tm1Jmi> PMID:19954518
- Cfap276 (cilia and flagella associated protein 276): Cfap276<em2.1Fuxi>/Cfap276<+> PMID:32592472; Cfap276<em2.1Fuxi>/Cfap276<em2.1Fuxi> PMID:32592472
- Ntf3 (neurotrophin 3): Ntf3<tm1Lfr>/Ntf3<tm1Lfr> PMID:18305247
- Gdpd5 (glycerophosphodiester phosphodiesterase domain containing 5): Gdpd5<tm1.1Itl>/Gdpd5<tm1.1Itl> PMID:21943603
- Als2 (alsin Rho guanine nucleotide exchange factor): Als2<tm1Jei>/Als2<tm1Jei> PMID:16321985

Phenotype: decreased motor neuron number
fewer than normal numbers of cells that innervate an effector (muscle or glandular) tissue and are responsible for transmission of motor impulses
Identifier: MP:0000939
Synonyms: decreased motoneuron number; reduced motor neuron number
Parent terms: is a abnormal motor neuron morphology; is a decreased neuron number
